GO term: isoleucine-tRNA ligase activity
Species: Macaca mulatta
Database: Gene Ontology annotations
Description: Catalysis of the reaction: L-isoleucine + ATP + tRNA(Ile) = L-isoleucyl-tRNA(Ile) + AMP + diphosphate + 2 H+.
Identifier: GO:0004822
Synonyms: isoleucyl-tRNA synthetase activity
Parent terms: is a aminoacyl-tRNA ligase activity
Aspect: molecular function
Evidence codes: IBA biological aspect of ancestor; IEA electronic annotation

Genes annotated directly (2):
- IARS1 (isoleucyl-tRNA synthetase 1): enables, IBA; IEA
- IARS2 (isoleucyl-tRNA synthetase 2, mitochondrial): enables, IBA; IEA
